# REST_Panc1_hg19_5

Organism: Homo sapiens
Source: Harmonizome dataset ENCODE Transcription Factor Binding Site Profiles
Set type: transcription factor binding site profile
Association: gene-transcription factor binding site profile associations by binding of transcription factor near transcription start site of gene in cell line
Measurement: transcription factor DNA-binding by ChIP-seq

Genes (456):
MIR1245A, NYAP2, CDC42EP2, ANKHD1-EIF4EBP3, C8orf82, GABARAPL2, CMAS, MAPK7, GHSR, PCSK1, GDAP1, RGS7, GPS2, SEC14L5, TRIM67, LOC729911, TMTC1, LBX2, HDAC3, ERVK13-1, QTRT1, WASF2, HNF1A, CELF3, DPYSL2,
LHFPL5, LIPA, RAB3C, HPCA, TSEN54, PHF14, VSX1, RIMKLA, POU4F3, SF1, NCDN, CAMK2N2, GOLGA7B, NALF2, CPLX2, TRIM9, PNMA2, LRP11, TRPC7, CATSPERZ, SYT14, GABBR2, DKK3, PAQR4, TMEM198,
MMP24, ATF6, SERPINA10, MIR124-2, CHGB, SEC11C, SYNJ1, ABCC8, EDN1, PRG3, LOC200726, RELL2, SUV39H2, RUNDC3A, KCNMA1, STXBP5L, SLC26A4, H2BC17, OR1E2, GPR158, PHF21B, RAB39A, SYN1, CEP15, TMEM121B,
PBLD, ZNF579, MAPK8IP2, GLRA3, EPC2, FBXL15, HES1, CABP1, CENPB, DDX25, SCAMP5, RFX4, SLC68A1, SNX1, POU3F1, TFRC, CNTN2, SYP, CELF4, DRD2, NEFH, CALCOCO2, ANKRD13B, SYT5, GNAO1-AS1,
VSTM2L, CAMKV, CPLX3, RBM45, TMED2, CRMP1, CACNG3, KRT33A, ADCYAP1, REST, XKR7, SKOR1, KCNK12, POU4F2, CNTNAP2, PCLO, NSG2, LHX3, ZSWIM8, DNER, PHYHIPL, TBC1D30, SNORD88B, AGO1, GABRA1,
CACNG2, NRIP1, SMPD3, ZNF655, MIR7-3HG, TNR, NIM1K, CTXN2, SEZ6, PPM1E, HTR1A, GSX1, MIR212, MIR7-3, SNTG1, SNORD88A, GRM4, MANEAL, DISP2, PPM1L, BSN-DT, OPRM1, CHAT, FGD2, IL17F,
FSAF1, SCGN, NMS, PODXL2, NABP2, ASPHD1, NPPA, RIC3, INSM2, GRIA2, GOT1, PTPRN2, SEZ6L, BSX, ONECUT2, MIR184, PTPRN, FSTL5, KCNH4, UNC13A, KRT86, OR1I1, P2RX5, SLITRK1, SYNDIG1L,
APBB1, BEX2, ACSL6, VSIG10L, ECSIT, TTLL11, ZNF688, HNRNPH3, LHFPL4, CTNNA2, NTSR2, DIRAS1, XKR4, CELF6, MARCHF11, MATCAP1, PDE6D, MAPK8IP1, PRSS45P, RAMP2, SCN2A, SRRM4, DBX1, KCNH6, ANXA5,
SLC17A6, TMEM43, CADPS, RNF213, CHCHD4, FBXL16, TIGD3, LHX1, GLRA2, TRMT61A, VGF, NPDC1, PCSK1N, NPPB, DPH2, TMEM229A, PRLHR, NLRP6, DISP3, ANK1, ST8SIA3, PUS3, OR2Z1, GPR78, ELOVL2,
ROBO3, SPIRE2, HCN2, CST6, GRM2, DDX39B, OTOP3, HFM1, MPHOSPH10, FERD3L, BARHL1, PDE2A, NEFM, CYB5R4, BICDL1, SLC36A4, H2AC17, NRXN1, GPR6, MIR1224, PRUNE2, LOC730101, ATP6V1B2, DUT, CARMIL3,
ALK, PRMT8, DAPK3, INA, PAX5, SCHIP1, C2CD4A, IL10RB, HS3ST2, TMEM179, NRSN1, NMBR, PSD, TMEM181, MIR1245B, AGPAT5, TMEM151B, C19orf73, RNF222, TUT1, FGF18, S100A10, ANKHD1, SCN3B, SLC39A3,
OR10A4, TTC9B, B9D1, HHATL, SST, SEZ6L2, ELAVL3, CRIP2, P2RX5-TAX1BP3, GRM1, SYT6, ABLIM2, VTRNA1-3, RGL4, CLVS1, CPNE4, LINC00485, RESP18, MIR1253, SCRT2, MIR1257, GPR35, CHRNB2, VWC2L, EXOSC3,
PLA2G4C, SLC8A2, RABGAP1, MIR4523, NOL3, PARD6A, NEUROD4, GPRIN1, GLRA1, ANKRD34C, ENOX1, KIAA0319L, BEX1, KCNS2, ABCB6, MIR132, EML2, OLFM3, CELSR3, KMT2A, SNAP25, NMNAT2, SYT4, JAK1, PAXBP1-AS1,
GRIN3A, CASD1, SLC7A14, BSN, VTRNA1-1, MARCHF4, DPP10, HRH3, KCNB1, GPRC5A, DIABLO, SPINT3, BRINP1, GUCY1A2, DRD3, OR1E1, MCEE, YIF1A, PTPRR, TMEM145, SERPINC1, LETMD1, CLEC10A, CA10, SVOP,
TPH2, SCG2, LINC00273, ZSCAN4, TNS2, VIP, EPHA10, INHBB, CARTPT, RNF13, ACTL6B, HCN3, RIMS2, HTR5A, HMGN2, AMER3, MALAT1, ZSWIM5, PEX5L, DNMT3A, L1CAM, CEMIP, TMEM196, DPYSL4, LRIT2,
STMN2, KCNH8, UCN, KCNC2, SEPHS1, CHGA, CHPF, HCN1, NXPH1, KCNK3, SCAP, CNGA3, ATP6V0A1, BPIFA4P, RPH3A, H2BC5, RXFP3, SCG3, RAB37, BRSK2, ACD, TNNI3, CALB1, COL5A3, PTPRT,
HBA1, IPO13, TAOK1, FIGN, SRRM3, SCRT1, ABHD2, SLC6A5, GRIN2A, CACNA1B, PLEKHF1, TRIQK, H1-4, GABRD, FAM78B, LRRC24, CASKIN2, HES3, CRH, GRID1, OGDHL, CRYBA2, GNPAT, AP3B2, FSTL4,
SLC35G2, BDNF, GABRG2, FAM24A, MTCL3, PIGH, STMN3, MAPK11, SPAG9, SLC35F4, SLC35F1, MYO1A, NPAS4, UNC80, RTN2, SLC25A13, GJD2, GNG4, CPNE9, DYNLL2, CPLX1, PCSK2, CNRIP1, VSTM2A, CBLN1,
KCNC1, GDAP1L1, FBLL1, FOXN4, GJA10, PPFIA3
